Organism: Macaca mulatta
Source: Gene Ontology annotations
Aspect: molecular function
Evidence codes: IBA biological aspect of ancestor; IEA electronic annotation

Genes annotated directly (2):
- CLP1 (cleavage factor polyribonucleotide kinase subunit 1): enables, IEA; IBA
- NOL9 (nucleolar protein 9): enables, IBA; IEA

Further genes annotated to more specific terms (2):
- N4BP2 (NEDD4 binding protein 2)
- PNKP

GO term: polynucleotide 5'-hydroxyl-kinase activity
Catalysis of the reaction: NTP + 5'-dephosphopolynucleotide = NDP + 5'-phosphopolynucleotide. The polynucleotide may be DNA or RNA.
Identifier: GO:0051731
Synonyms: 5'-dephosphopolynucleotide kinase activity; 5'-hydroxyl polynucleotide kinase activity; polynucleotide 5'-hydroxy-kinase activity; polynucleotide 5'-hydroxyl kinase (phosphorylating) activity
Parent terms: is a phosphotransferase activity, alcohol group as acceptor; is a nucleobase-containing compound kinase activity
Child terms with annotated genes: ATP-dependent polynucleotide 5'-hydroxyl-kinase activity (4)
